Gene set: Myopathy with lysis of myofibrils
Species: Homo sapiens
Database: Enrichr library Rare Diseases AutoRIF ARCHS4 Predictions
Set type: genes associated with a disease
Resource: https://amp.pharm.mssm.edu/geneshot/

Genes (200):
ABRA, AC013461.1, ACO2, ACTA1, ACTN2, ACTN3, ADPRHL1, ADSS1, AGL, ALPK2, ALPK3, AMPD1, ANKRD2, ANKRD23, APOBEC2, ART1, ART3, ASB10, ASB11, ASB15, ASB2, ATP2A1, ATP2A2, C10orf71, CA3,
CACNA1S, CACNG1, CAND2, CASQ1, CASQ2, CAVIN4, CH17-472G23.4, CKM, CKMT2, CLIC5, CLTCL1, CMYA5, COQ8A, CORO6, COX6A2, CPT1B, CSRP3, CTNNA3, DCAF6, DES, DHRS7C, DUSP13B, DUSP29, ENO3, FABP3,
FBP2, FBXO40, FHL1, FHL3, FHOD3, FILIP1, FITM1, FYCO1, GPD1L, GYS1, HHATL, HJV, HRC, HSPB3, HSPB6, HSPB7, HSPB8, JPH1, JPH2, KBTBD12, KCNJ12, KIF1C, KLHL31, KLHL38, KLHL40,
KLHL41, LDB3, LDHD, LMOD2, LRRC14B, LRRC2, LRRC39, MB, MFN2, MLIP, MYADML2, MYBPC1, MYBPC2, MYBPC3, MYF6, MYH1, MYH2, MYL1, MYL3, MYLK2, MYO18A, MYO18B, MYOM1, MYOM2, MYOM3,
MYOT, MYOZ1, MYOZ2, MYOZ3, MYPN, MYZAP, NDUFS1, NEB, NEBL, NEXN, NMRK2, NNT, NPY6RP, NRAP, NT5C1A, OBSCN, OGDH, PACSIN3, PDE4DIP, PDLIM3, PDLIM5, PEBP4, PERM1, PFKM, PGAM2,
PGM1, PHKA1, PKP2, PLN, PLPP7, POPDC1, POPDC2, PPDPFL, PPP1R12B, PPP1R3A, PPP1R3C, PRKAA2, PROB1, PRSS42P, PTP4A3, PYGM, RBM24, RP11-766F14.2, RPL3L, RPL7P3, RYR1, RYR2, SCN4A, SCN5A, SEMA6C,
SGCA, SGCG, SH3BGR, SHISA4, SLC25A4, SLC41A1, SLN, SMCO1, SMPX, SMTNL1, SMTNL2, SMYD1, SNTA1, SPEG, SPTB, SRL, STAC3, STYXL2, SVIL, SYNM, SYNPO, SYNPO2L, SYPL2, TACC2, TCAP,
TCEA3, TECRL, TMEM38A, TMEM52, TMOD4, TNNC1, TNNC2, TNNI1, TNNI2, TNNI3, TNNT1, TNNT3, TRDN, TRIM54, TRIM63, TXLNB, UCP3, UNC45B, USP13, VWA8, XIRP1, XIRP2, XPO4, YBX3, YIPF7
